Gene list: addicted
Species: Homo sapiens
Database: Harmonizome dataset GeneRIF Biological Term Annotations
Set type: biological term
Association: gene-biological term associations from literature-supported statements describing functions of genes
Measurement: association by literature curation

Genes (11):
E2F1, STAT3, EGFR, MYC, BCL2L11, AKT1, BRAF, PTEN, CCND1, USP2, NCR3
